positive regulation of autophagy
Canis lupus familiaris, Gene Ontology annotations

Any process that activates, maintains or increases the rate of autophagy. Autophagy is the process in which cells digest parts of their own cytoplasm.

Identifier: GO:0010508
Parent terms: is a positive regulation of catabolic process; is a regulation of autophagy
Regulates: positively regulates autophagy
Child terms with annotated genes: positive regulation of macroautophagy (49); positive regulation of autophagy of mitochondrion (13); positive regulation of chaperone-mediated autophagy (1)
Aspect: biological process
Evidence codes: IBA biological aspect of ancestor; IEA electronic annotation; ISS sequence or structural similarity

Genes annotated directly (2):
- IFNG (interferon gamma): involved in, ISS; IEA
- RPGR (retinitis pigmentosa GTPase regulator): involved in, ISS

Genes annotated directly: involved in, IEA (34):
AMBRA1, ATG101, ATG13, ATG2A, CCNY, DCN, ENDOG, FLCN, FOXO1, FOXO3, HMGB1, IRGQ, MEFV, NOD1, NPRL2, NPRL3, OPTN, PIK3C2A, PIM2, PRKAA1, RAB37, RB1CC1, SETD2, SH3BP4, SLC35D3,
STK11, TMEM59, TP53INP1, TPCN1, TRIM23, UBR4, ULK1, ULK2, USP20

Genes annotated directly: involved in, IBA; IEA (13):
- DEPDC5 (DEP domain containing 5, GATOR1 subcomplex subunit)
- DHRSX (dehydrogenase/reductase X-linked)
- GSK3A (glycogen synthase kinase 3 alpha)
- GSK3B (glycogen synthase kinase 3 beta)
- LRRK2 (leucine rich repeat kinase 2)
- PLEKHF1 (pleckstrin homology and FYVE domain containing 1)
- PRKAA2 (protein kinase AMP-activated catalytic subunit alpha 2)
- SVIP (small VCP interacting protein)
- TFEB (transcription factor EB)
- TRIM21 (tripartite motif containing 21)
- TRIM22 (tripartite motif containing 22)
- TRIM32 (tripartite motif containing 32)
- TRIM65 (tripartite motif containing 65)

Further genes annotated to more specific terms (46):
- ADRB2 (adrenoceptor beta 2)
- ATM (ATM serine/threonine kinase)
- ATP5IF1 (ATP synthase inhibitory factor subunit 1)
- BAG3 (BAG cochaperone 3)
- C9orf72 (C9orf72-SMCR8 complex subunit)
- CALCOCO2 (calcium binding and coiled-coil domain 2)
- CDC37 (cell division cycle 37, HSP90 cochaperone)
- CDK5RAP3 (CDK5 regulatory subunit associated protein 3)
- CERS1 (ceramide synthase 1)
- CHEK2 (checkpoint kinase 2)
- DDRGK1 (DDRGK domain containing 1)
- DELE1 (DAP3 binding cell death enhancer 1)
- FBXO7 (F-box protein 7)
- FYCO1 (FYVE and coiled-coil domain autophagy adaptor 1)
- GNAI3 (G protein subunit alpha i3)
- HDAC6 (histone deacetylase 6)
- HK2 (hexokinase 2)
- HSPB8 (heat shock protein family B (small) member 8)
- HTT (huntingtin)
- HUWE1 (HECT, UBA and WWE domain containing E3 ubiquitin protein ligase 1)
- IKBKG (inhibitor of nuclear factor kappa B kinase regulatory subunit gamma)
- IL4 (interleukin 4)
- LARP1 (La ribonucleoprotein 1, translational regulator)
- LRSAM1 (leucine rich repeat and sterile alpha motif containing 1)
- PAFAH1B2 (platelet activating factor acetylhydrolase 1b catalytic subunit 2)
- PINK1 (PTEN induced kinase 1)
- PIP4K2A (phosphatidylinositol-5-phosphate 4-kinase type 2 alpha)
- PIP4K2B (phosphatidylinositol-5-phosphate 4-kinase type 2 beta)
- PLK3 (polo like kinase 3)
- PRKN (parkin RBR E3 ubiquitin protein ligase)
- RALB (RAS like proto-oncogene B)
- RNF31 (ring finger protein 31)
- RUFY4 (RUN and FYVE domain containing 4)
- SESN1 (sestrin 1)
- SESN2 (sestrin 2)
- SESN3 (sestrin 3)
- SLC25A4 (solute carrier family 25 member 4)
- SMCR8 (SMCR8-C9orf72 complex subunit)
- SNX18 (sorting nexin 18)
- SNX4 (sorting nexin 4)
- SNX7 (sorting nexin 7)
- TBK1 (TANK binding kinase 1)
- TSC2 (TSC complex subunit 2)
- WDR24 (WD repeat domain 24)
- WIPI1 (WD repeat domain, phosphoinositide interacting 1)
- ZDHHC19 (zinc finger DHHC-type palmitoyltransferase 19)
